# Pancreatic hypoplasia-diabetes-congenital heart disease syndrome ORPHA:2255

Organism: Homo sapiens
Source: Enrichr library Orphanet Augmented 2021
Set type: genes associated with a disease
Resource: http://www.orphadata.org/

Genes (101):
ADGRG6, AJUBA, AMOTL2, ARHGEF16, BAIAP2L1, BCAR1, BMP4, CARD10, CAV1, CCN1, CCN2, CCND1, CD151, CDC42EP1, COL12A1, DAG1, DSG2, DSP, EGFR, EPHA2, EPHB4, ERBB2, ERRFI1, EXT1, FAM114A1,
FBLIM1, FKBP9, FLNB, FOXA1, FOXC1, GATA6, GNA11, GNG12, GPR39, GPX8, HSPG2, ID1, KDELR2, KDELR3, KIRREL1, KRT18, KRT19, KRT8, LAMA3, LAMB1, LAMB2, LAMC1, LRIG3, LRP5, LURAP1L,
MET, MMP15, MYO1B, MYO1C, NECTIN2, NHERF2, NR2F2, NTN4, P4HA2, PARVA, PERP, PLOD2, PLS3, PPIC, PTPN21, PTPRF, PTPRK, RAI14, RHBDF1, RHOD, RIPK4, RND3, S100A16, SDC1, SEMA3F,
SERPINH1, SH2D4A, SH3BP4, SH3D19, SH3RF2, SHB, SIX5, SLC44A3, SMAD6, SNAI2, SNX7, SYDE1, TBX3, TEAD1, TEAD2, TEAD3, TEAD4, TM4SF1, TMEM54, TNFRSF12A, TSPAN12, TSPAN6, UACA, WWTR1, YAP1,
ZBTB45P2
